NME2 (NME/NM23 nucleoside diphosphate kinase 2)
Homo sapiens, GTRD 20.06

Method: at least one ChIP-seq meta-cluster of the factor in the promoter, -1000 to +100 bp from the transcription start site

Bound genes (85):
AL390786.1, ENSG00000243832, AL138799.2, TTC9-DT, PRKG1, MIR4697HG, TMEM95, AC091045.1, ENSG00000259115, SELENBP1, CUX1, OTOG, RNA5S6, TRPM8, AC012467.1, GPHA2, KIF9, NRSN2, GAL3ST4, TTC9, JPH4, COLQ, LINC00310, SPATA42, MEF2C-AS1,
ENSG00000262990, AMOTL2, TRHR, ENSG00000278077, ENSG00000257539, SLC24A4, NOX4, ENSG00000234170, NRG2, APLP1, TRBV7-7, ENSG00000253553, COLGALT2, NT5DC4, ENSG00000253379, GABRA1, HYCC1, USP30, ENSG00000267180, AMPH, NRSN2-AS1, SLC25A15, AMPD3, ENSG00000230939, MMP16,
SNX16, DUOX1, ACSF2, ADGRG1, KCNAB2, MYC, ENSG00000215440, RD3, BASP1, RCBTB2, ST8SIA6-AS1, BASP1-AS1, SOX5, PTGES3L, C4orf17, IQCE, AC105275.1, LUZP2, NDNF, DENND4B, EMB, OTP, COL11A1, SNORD13D, ADAT2,
BLK, SEMA6A, CTSK, OPN4, ENSG00000224149, KIAA0319, MTRES1P2, PGM5P2, GOLGA6L22, ENSG00000214145
